# zafirlukast

Organism: Homo sapiens
Source: DSigDB
Evidence: PubChem bioassay activity

Targets (24):
- AHR (aryl hydrocarbon receptor): AhR Potency (uM) 22.3838 uM; Potency 26.6032 uM
- AR (androgen receptor): Potency 23.9145 uM
- BAZ2B (bromodomain adjacent to zinc finger domain 2B): Potency 50.1187 uM
- BCL2L1 (BCL2 like 1)
- CACNA1B (calcium voltage-gated channel subunit alpha1 B)
- CACNA1H (calcium voltage-gated channel subunit alpha1 H)
- EIF4H (eukaryotic translation initiation factor 4H)
- GFER (growth factor, augmenter of liver regeneration)
- GMNN (geminin DNA replication inhibitor): Potency 21.136 uM
- KAT2A (lysine acetyltransferase 2A): Potency 7.0795 uM; Potency 22.3872 uM
- KCNQ1 (potassium voltage-gated channel subfamily Q member 1)
- MAPK1 (mitogen-activated protein kinase 1): Potency 28.1838 uM
- NFE2L2 (NFE2 like bZIP transcription factor 2): Potency 29.847 uM; Ratio Potency (uM) 29.847 uM
- NOD1 (nucleotide binding oligomerization domain containing 1)
- NR3C1 (nuclear receptor subfamily 3 group C member 1): Potency 11.9856 uM
- NRP2 (neuropilin 2)
- POLB (DNA polymerase beta): Potency 56.2341 uM
- PPARG (peroxisome proliferator activated receptor gamma): Potency 0.1693 uM; Ratio Potency (uM) 0.197391 uM
- PPP1CA (protein phosphatase 1 catalytic subunit alpha)
- SAE1 (SUMO1 activating enzyme subunit 1)
- UBA2 (ubiquitin like modifier activating enzyme 2)
- UBE2I (ubiquitin conjugating enzyme E2 I)
- USP1 (ubiquitin specific peptidase 1): Potency 35.4813 uM
- VDR (vitamin D receptor): Potency 50.1187 uM
